Malignant histiocytosis
Homo sapiens, Enrichr library DisGeNET

Set type: genes associated with a disease
Resource: https://www.disgenet.org

Genes (14):
- ABCB1 (ATP binding cassette subfamily B member 1)
- ABCB4 (ATP binding cassette subfamily B member 4)
- ALK (ALK receptor tyrosine kinase)
- CD14 (CD14 molecule)
- CLEC10A (C-type lectin domain containing 10A)
- HLA-A (major histocompatibility complex, class I, A)
- IL4 (interleukin 4)
- ISCU (iron-sulfur cluster assembly enzyme)
- MYCN (MYCN proto-oncogene, bHLH transcription factor)
- NCAM1 (neural cell adhesion molecule 1)
- NPM1 (nucleophosmin 1)
- TBC1D9 (TBC1 domain family member 9)
- TNFRSF8 (TNF receptor superfamily member 8)
- TRBV20OR9-2 (T cell receptor beta variable 20/OR9-2 (non-functional))
